Organism: Canis lupus familiaris
Source: Gene Ontology annotations
Aspect: biological process
Evidence codes: IEA electronic annotation

Genes annotated directly (1):
- GLTP (glycolipid transfer protein): involved in, IEA

GO term: regulation of glucosylceramide biosynthetic process
Any process that modulates the frequency, rate or extent of the chemical reactions and pathways resulting in the formation of glucosylceramide.
Identifier: GO:0046317
Synonyms: regulation of glucosylceramide anabolism; regulation of glucosylceramide biosynthesis; regulation of glucosylceramide formation; regulation of glucosylceramide synthesis
Parent terms: is a regulation of ceramide biosynthetic process
Regulates: regulates glucosylceramide biosynthetic process
